Phenotype: abdominal 1 lateral monoscolopidial chordotonal organ lch1
Species: Drosophila melanogaster
Database: FlyBase phenotype annotations (phenotypic class, or the anatomical structure affected)
Description: Any abdominal lateral monoscolopidial chordotonal organ lch1 (FBbt:00002823) that is part of some abdominal segment 1 (FBbt:00000022).
Identifier: FBbt:00002824
Parent terms: is a abdominal lateral monoscolopidial chordotonal organ lch1; part of larval abdominal segment 1

Genes whose perturbation gives this phenotype (3):
- lola (longitudinals lacking): lola<5D2> PMID:8050351; lola<2B13> PMID:8050351
- Ubx (Ultrabithorax): Ubx<Ia.hs> (heat sensitive) PMID:1353440
- Nrg (Neuroglian): Nrg<l10> (heat sensitive) PMID:9058324
